Structure: denticle row 2
Species: Drosophila melanogaster
Database: Alliance of Genome Resources curated wild-type expression
Description: Second most-anterior row of denticles in the ventral denticle belt.
Identifier: FBbt:00005203
Parent terms: is a denticle row

Genes expressed here (2):
- shot (short stop): (embryonic stage 16, immunohistochemistry) PMID:20332154; (embryonic stage 17, immunohistochemistry) PMID:20332154; 1 more
- sr (stripe): (embryonic stage, immunohistochemistry) PMID:20332154
